RC complex during S-phase of cell cycle
Homo sapiens, Harmonizome dataset CORUM Protein Complexes

Link: http://mips.helmholtz-muenchen.de/genre/proj/corum/complexdetails.html?id=1004
Set type: protein complex
Association: protein-protein complex associations from curated complexes
Measurement: association by literature curation

Genes (13):
TOP1 RPA1 RFC2 LIG1 PARP1 RPA2 CCNA2 CDK2 POLD1 RFC1 POLE POLA1 RPA3
